# cellular response to glucose stimulus

Organism: Candida albicans SC5314
Source: Gene Ontology annotations
Aspect: biological process
Evidence codes: IMP mutant phenotype

Any process that results in a change in state or activity of a cell (in terms of movement, secretion, enzyme production, gene expression, etc.) as a result of a glucose stimulus.

Genes annotated directly (4):
- RAS1 (Ras family GTPase): acts upstream of or within, IMP PMID:15673611
- GPR1 (Gpr1p): acts upstream of or within, IMP PMID:15302825
- GPA2 (guanine nucleotide-binding protein subunit alpha): acts upstream of or within, IMP PMID:15302825
- CSC25 (Ras family guanine nucleotide exchange factor): acts upstream of or within, IMP PMID:15673611

Further genes annotated to more specific terms (5):
KEL1, CYR1, TPK2, SRV2, CAALFM_C405970WA

Identifier: GO:0071333
Parent terms: is a intracellular glucose homeostasis; is a response to glucose; is a cellular response to hexose stimulus
Child terms with annotated genes: glucose mediated signaling pathway (6)
